GO term: pyridoxal kinase activity
Species: Danio rerio
Database: Gene Ontology annotations
Description: Catalysis of the reaction: ATP + pyridoxal = ADP + pyridoxal 5'-phosphate.
Identifier: GO:0008478
Parent terms: is a kinase activity; is a phosphotransferase activity, alcohol group as acceptor
Aspect: molecular function
Evidence codes: IBA biological aspect of ancestor; IEA electronic annotation

Genes annotated directly (2):
- pdxkb (pyridoxal (pyridoxine, vitamin B6) kinase b): enables, IEA; IBA
- pdxka (pyridoxal (pyridoxine, vitamin B6) kinase a): enables, IEA
